GO term: commissural neuron differentiation in spinal cord
Species: Macaca mulatta
Database: Gene Ontology annotations
Description: The process in which neuroepithelial cells in the ventral neural tube acquire specialized structural and/or functional features of commissural neurons. Commissural neurons in both vertebrates and invertebrates transfer information from one side of their bodies to the other through the midline. Differentiation includes the processes involved in commitment of a cell to a specific fate.
Identifier: GO:0021528
Parent terms: is a cell differentiation in spinal cord; is a central nervous system neuron differentiation
Aspect: biological process
Evidence codes: IBA biological aspect of ancestor; IEA electronic annotation

Genes annotated directly (1):
- DRAXIN (dorsal inhibitory axon guidance protein): involved in, IBA; IEA
